Organism: Homo sapiens
Source: Enrichr library Rummagene signatures
Set type: gene sets mined from supplementary tables of open-access papers
Resource: https://rummagene.com/

Labelled up (674):
MYO1C, LURAP1L, CNOT12, ARHGEF5, YTHDF2, TAP2, TGFA, PARD6B, FADS1, PLXNB2, MACROD2, IGFBP7, FLOT1, DPP7, LGALS8, STC1, AKAP12, PLOD2, FOXC2, TAF6, ARL4C, USP7, TSPAN14, THBS1, ITM2C,
PAX6, AREG, NIBAN1, EID3, AHNAK, FKBP1A, CMIP, H2AC7, SVIL, AGRN, IL6ST, KRT80, ADGRE5, EFNA1, DBN1, MST1R, RUSC2, RHOF, WSCD1, CT45A10, CCND1, SLCO2B1, DOCK4, ZNF490, CKLF,
CD9, ENTPD6, MALL, NSFL1C, CLIP2, PRKAR1B, SHC1, GBP3, SPATS2L, ARHGDIB, GFUS, FBXO44, H2AC4, ANXA3, PIMREG, TNFSF18, DBNDD2, DSEL, HSBP1L1, PEA15, PIP4K2C, IER3, MYL12B, MICAL1, CXCL2,
ZC3H12A, EREG, LAT2, MYO1B, CXCL3, TUBB3, HM13, PHLDA2, LCN2, CD59, FBXO2, CAV1, LRRN4, CAPN2, TOR4A, ZNF90, SH2B3, TFPI, BCL9L, TMSB10, WNT5B, AIFM2, TICAM1, TXNRD1, HNF1B,
MAP4K4, SPNS2, ACTL6A, CCL2, VOPP1, TMSB4X, NRG1, TNFAIP6, AXL, ZNF718, CNN3, ZFP36, OSMR, IFI35, ITPR3, TBC1D8, CASP5, FRMD4A, GLYR1, S100A10, DCBLD2, ANXA6, DLC1, TRIOBP, PSME2,
CXCL5, ADGRG1, SP140, FPGS, ITGB3, BIRC3, AP3M1, HMOX2, EPAS1, PLEKHB2, ALDH3A2, PARD3, H2AB1, CAV2, CCN2, CCN1, CLEC4E, L1CAM, H1-5, BCL3, TRIML2, ADGRG6, HOMER3, HENMT1, RIGI,
PSMA7, CGAS, WWTR1, AVL9, F8A3, UBASH3B, CASP8, DHCR24, NUP88, VASP, CDCP1, TPM3, ZNF117, EBI3, PDZK1IP1, CLIP1, RER1, MMP14, TGIF1, PAX2, APP, OAS3, FOSL2, SEPTIN9, CXCL1,
FOSL1, S100A3, CLDN11, FMNL3, YAP1, H3C14, GNG11, MAP1LC3A, ERCC1, ATP5MC2, TNIP1, SQSTM1, CAST, NAV3, CTSZ, ANXA11, SIRPA, KIF14, SNRPN, KIRREL2, TSPAN4, ZNFX1, BIRC2, H2AB2, WASHC4,
RNF182, IL6, TRANK1, H3C13, MGST1, BCAR1, HIF1A, ZNF708, LIF, GDF15, STARD4, CSRP1, RIN2, CARD10, NUCB1, SNURF, LAMA5, PLCB4, STUB1, STAT6, NFAT5, SOCS2, LAMC2, CORO1B, KCNN4,
MDFIC, RAI14, SLFN5, CXCL6, LGALS1, NPRL3, HDAC9, KIRREL1, ELFN2, CCL20, CDKN1A, FLNB, FAM25A, DPYSL3, MYO10, APOL6, NCOR2, SLC35H1, PSME3, CT45A8, DOCK10, TPM2, TINAGL1, CCDC68, PLPP2,
S100A16, PAX8, MYADM, KRT18, TFE3, VSIR, RIPK1, SLCO4A1, GPRC5A, GNS, EIF3D, CSF2, STRBP, EHD2, TRIO, CT45A9, PDGFB, ECE1, SLC35D2, ISG15, WWC1, VPS52, SOD2, TMBIM1, CITED4,
NUAK2, ABCC3, HBEGF, CNN2, ARHGEF2, KLF10, TNFRSF12A, INHBA, RHOD, F8A2, ELF3, NEDD4L, EHBP1L1, CT45A7, PSMB10, PLAU, APOBEC3B, AHCY, ANGPTL4, CLCF1, TYMP, OPLAH, DAB2, MID1IP1, FRMD6,
H2BC13, BICC1, SPRY4, ACTN1, PLCB3, NMI, FGD6, SLFN13, TNF, ZFP36L1, ZNF728, WNT7A, CT45A6, TNFRSF10C, BHLHE40, TFPI2, HMOX1, S100A6, GSDMD, ADGRE2, SFN, PSMB9, MGAT4B, MGLL, H3C15,
TBC1D2, LMNA, VPS26A, RIPOR1, KIFBP, SDC4, PLK2, MLKL, SLC48A1, SPACDR, CCT5, GJB3, SPINT2, ABR, KRT8, GBP2, KIF20A, MYH9, LOXL2, WNT7B, PARP14, SHISA4, PLEC, CYB5R2, MED15,
OGFRL1, CFLAR, BCAR3, TNFAIP2, DRAM1, SORBS3, TUBA4A, NCEH1, TNFRSF10B, C3, IL13RA2, PADI2, CEBPD, NOG, NEDD4, SH3BGRL3, ZNF595, CPNE7, OCIAD2, PTPN14, TAP1, SECTM1, MLH1, IRF1, PSME3IP1,
TNC, CD44, SYNPO, SAT1, CNTNAP1, IGFBP4, ZNF880, DKK3, MT2A, PDCD10, MET, ARPC2, CLDN1, PACSIN3, ADRM1, ETS1, IL1R1, PISD, HMGA1, PTGR1, ARHGAP45, MIDEAS, CYP27A1, CRIM1, OSBPL10,
SYPL1, ARPC1B, DUSP6, SOX9, SP140L, PTGS2, NDUFB1, STAP2, TLE5, YWHAB, RIOX1, COPRS, SERPINB8, KRT7, FBXL16, FTH1, DNTTIP1, PDCD6, GALNT14, NNMT, SLC16A3, BOK, ZYX, RBM3, FBXL18,
ARHGAP23, EGFR, IFITM3, CT45A5, PKM, ATG12, CYP26B1, UGDH, IL4R, LY6K, SGK1, MICB, NFKB2, ETV5, UPP1, SH3KBP1, FXYD5, DUSP23, FOXL1, TSPAN18, ITGA6, ALDH1A3, SLFN11, PHLDA1, H2AJ,
RELB, PIEZO1, RRAS, TNFAIP3, MYO1D, ZNF407, PLIN3, KEAP1, TGFBR2, EPHA2, ASL, FBXL5, SP100, MYL12A, CORO1C, ANO6, UGCG, CAVIN1, FAT1, WASHC5, SBNO2, ITGB1, ITGA3, TCIRG1, PLEK2,
FEZ1, APOBEC3D, INAVA, DNAJB6, CAP1, TRPV2, CAPN1, AK1, IRF2BPL, TNFRSF10A, MYL6, MT1X, ASXL1, TLR2, CHST15, HJURP, ANXA1, MICA, ENG, PXN, PLK3, MPG, ZNF716, CT45A3, CA10,
APOBEC3G, ARHGAP29, CPNE1, DUSP5, TIMP1, DCTN2, PTX3, MYOF, CASP4, IGFBP6, MOB3A, EVA1A, VDR, TM4SF1, NQO1, MEF2D, PKP3, CERS2, IL33R, CHRNB1, SEMA3C, TM4SF19, PRKAG2, KLRC2, LAPTM4B,
ICOSLG, RESF1, CUL4A, MYL9, MACF1, TIPARP, SLC25A37, ZNF217, BLOC1S6, ELK3, GUCD1, HAS3, STMN3, CRIP1, H2BC5, GOLGA2, RHBDD1, FKBP1C, SLPI, TPM1, EPB41L2, NIBAN2, FAS, TNFRSF10D, SRPX,
SEC61G, RANGAP1, CCT8, CT45A1, HAVCR1, DRAP1, HPCAL1, SMAD3, EHBP1, GPR39, LY6E, NFKBIA, S100A11, IRAK2, RGS20, SMURF2, CCDC9B, JADE2, STPG1, KLF6, APOBEC3F, RBPMS, ATP6V0D1, SQOR, MSANTD3,
TRIP10, RAB42, TMEM40, TGFBI, SNX21, RACGAP1, NT5E, NCOA3, ERRFI1, MCAM, OAT, S100A2, FAM25C, DROSHA, NUTF2, ANXA2P2, TJP2, AOX1, PSMD5, FERMT1, EMP3, PSMB8, PLP2, RHBDF2, EPS8L2,
ITPKB, NFKBIZ, FAM25G, CAPZB, RIN1, TGM2, THSD4, CT45A2, PPL, ABTB2, GBP1, NELFE, RBCK1, RERE, KLRC4, ITCH, TAPBP, JPT2, RAB19, GSN, PFN1, KCTD14, CRYZ, S100A13, CLIC1,
MARCHF4, LHX1, CDC42, JUNB, ANXA2, TRNP1, CD40, MYO5B, CDC25B, F8A1, TP53INP2, BCL2L13, PRNP, PHC2, PHLDB2, ICAM1, ZNF732, BAG6, EI24, SMTN, PRRG1, APOBEC3H, SLC16A5, ARHGEF28, SERPINE1,
EPM2AIP1, CYBA, BCL2L1, PUF60, MED25, IFITM2, MAP2K3, TRIP12, H2AB3, BASP1, HMGA2, LAMB3, MGMT, ZNF726, CAPG, CTSA, COTL1, PPP1R18, NECAP2, ERAP1, RFTN1, H2AC8, SHH, ZFHX3

Set: PMC7803529-aging-12-104120-s002.xlsx-up ShSETD Vs Control-Unnamed 1
Study: PMC7803529
